Gabra1
Mus musculus, miEAA, miRTarBase mature

microRNAs (9):
mmu-miR-129-5p mmu-miR-15a-5p mmu-miR-17-5p mmu-miR-181a-5p mmu-miR-182-5p mmu-miR-324-3p mmu-miR-5112 mmu-miR-9-5p mmu-miR-96-5p
